Organism: Mus musculus
Source: miEAA, miRBase Seed family mature

microRNAs (1):
- mmu-miR-126b-5p

microRNA set: UUAUUAC
